# Signal Transduction in Response to DNA Damage (GO:0042770)

Organism: Homo sapiens
Source: Enrichr library GO Biological Process 2026
Set type: genes annotated to a Gene Ontology biological process
Resource: http://www.geneontology.org/

Genes (87):
- ABL1 (ABL proto-oncogene 1, non-receptor tyrosine kinase)
- ACER2 (alkaline ceramidase 2)
- ATM (ATM serine/threonine kinase)
- ATR (ATR checkpoint kinase)
- ATRIP (ATR interacting protein)
- ATRX (ATRX chromatin remodeler)
- BATF (basic leucine zipper ATF-like transcription factor)
- BCL3 (BCL3 transcription coactivator)
- BID (BH3 interacting domain death agonist)
- BRIP1 (BRCA1 interacting DNA helicase 1)
- CASP2 (caspase 2)
- CASP9 (caspase 9)
- CDC5L (cell division cycle 5 like)
- CDKN1A (cyclin dependent kinase inhibitor 1A)
- CDKN1B (cyclin dependent kinase inhibitor 1B)
- CEP63 (centrosomal protein 63)
- CHEK1 (checkpoint kinase 1)
- CHEK2 (checkpoint kinase 2)
- CLOCK (clock circadian regulator)
- CLSPN (claspin)
- CRADD (CARD and death domain containing adaptor protein)
- CRY1 (cryptochrome circadian regulator 1)
- DONSON (DNA replication fork stabilization factor DONSON)
- DOT1L (DOT1 like histone lysine methyltransferase)
- DTX3L (deltex E3 ubiquitin ligase 3L)
- E2F1 (E2F transcription factor 1)
- E2F7 (E2F transcription factor 7)
- ERCC6 (ERCC excision repair 6, chromatin remodeling factor)
- FBXO31 (F-box protein 31)
- FBXO6 (F-box protein 6)
- FOXM1 (forkhead box M1)
- GADD45A (growth arrest and DNA damage inducible alpha)
- GML (glycosylphosphatidylinositol anchored molecule like)
- GNB1L (G protein subunit beta 1 like)
- GRB2 (growth factor receptor bound protein 2)
- GTSE1 (G2 and S-phase expressed 1)
- H2AX (H2A.X variant histone)
- HINFP (histone H4 transcription factor)
- HIPK2 (homeodomain interacting protein kinase 2)
- HUS1 (HUS1 checkpoint clamp component)
- INTS7 (integrator complex subunit 7)
- KAT5 (lysine acetyltransferase 5)
- LYN (LYN proto-oncogene, Src family tyrosine kinase)
- MAD2L2 (mitotic arrest deficient 2 like 2)
- MAP2K6 (mitogen-activated protein kinase kinase 6)
- MAP3K20 (mitogen-activated protein kinase kinase kinase 20)
- MAP3K7 (mitogen-activated protein kinase kinase kinase 7)
- MAPK12 (mitogen-activated protein kinase 12)
- MAPK14 (mitogen-activated protein kinase 14)
- MAPK3 (mitogen-activated protein kinase 3)
- MDM2 (MDM2 proto-oncogene)
- MDM4 (MDM4 regulator of p53)
- MUC1 (mucin 1, cell surface associated)
- MYO6 (myosin VI)
- NBN (nibrin)
- NDRG1 (N-myc downstream regulated 1)
- PARP9 (poly(ADP-ribose) polymerase family member 9)
- PAXIP1 (PAX interacting protein 1)
- PIDD1 (p53-induced death domain protein 1)
- PLK2 (polo like kinase 2)
- PLK3 (polo like kinase 3)
- PML (PML nuclear body scaffold)
- PPP2R5C (protein phosphatase 2 regulatory subunit B'gamma)
- PRAP1 (proline rich acidic protein 1)
- PRPF19 (pre-mRNA processing factor 19)
- RAD1 (RAD1 checkpoint DNA exonuclease)
- RAD9A (RAD9 checkpoint clamp component A)
- RBM38 (RNA binding motif protein 38)
- RBX1 (ring-box 1)
- RHNO1 (RAD9-HUS1-RAD1 interacting nuclear orphan 1)
- RPA4 (replication protein A4)
- RPL26 (ribosomal protein L26)
- RPS27L (ribosomal protein S27 like)
- RPS6KA6 (ribosomal protein S6 kinase A6)
- SESN2 (sestrin 2)
- SP100 (SP100 nuclear body protein)
- STK38 (serine/threonine kinase 38)
- TFAP4 (transcription factor AP-4)
- TIPRL (TOR signaling pathway regulator)
- TOPBP1 (DNA topoisomerase II binding protein 1)
- TP53 (tumor protein p53)
- TP53BP1 (tumor protein p53 binding protein 1)
- TRIAP1 (TP53 regulated inhibitor of apoptosis 1)
- UFL1 (UFM1 specific ligase 1)
- USP10 (ubiquitin specific peptidase 10)
- USP28 (ubiquitin specific peptidase 28)
- WNT1 (Wnt family member 1)
